Disease: ITM2B-related cerebral amyloid angiopathy 2
Species: Mus musculus
Database: Alliance of Genome Resources disease annotations
Description: A cerebral amyloid angiopathy characterized by ataxia, intention tremor, psychosis and dementia that has material basis in an autosomal dominant mutation of the ITM2B gene on chromosome 13q14.2.
Identifier: DOID:0070030
Synonyms: ADAN AMYLOIDOSIS; cerebellar ataxia, cataract, deafness, and dementia or psychosis; familial Danish dementia; FDD; heredopathia ophthalmootoencephalica; HOOE
Parent terms: is a autosomal dominant disease; is a cerebellar ataxia; is a dementia; is a cataract; is a Deafness; is a cerebral amyloid angiopathy
Evidence codes: IEA electronic annotation

Associated genes (1):
- Itm2b (integral membrane protein 2B): implicated via orthology, IEA based on ITM2B (Hsa)
